Organism: Rattus norvegicus
Source: Enrichr library MoTrPAC 2023
Set type: genes responding to endurance training in rat tissues
Resource: https://motrpac-data.org/

Up-regulated or higher (8):
- LOC103692570
- AABR07002885.1
- Pigg (phosphatidylinositol glycan anchor biosynthesis, class G)
- Gstm5 (glutathione S-transferase, mu 5)
- RF00001
- Ms4a4a (membrane spanning 4-domains A4A)
- Slc10a4 (solute carrier family 10, member 4)
- Fam131a (family with sequence similarity 131, member A)

Set: T54-Hypothalamus Female 1W
